T Cell Lung Mouse
Mus musculus, Enrichr library CellMarker 2024

Set type: marker genes of a cell type
Resource: http://bio-bigdata.hrbmu.edu.cn/CellMarker/

Genes (18):
- Thy1 (thymus cell antigen 1, theta)
- Prf1 (perforin 1 (pore forming protein))
- Pdcd1 (programmed cell death 1)
- Icos (inducible T cell co-stimulator)
- Gzma (granzyme A)
- Ifng (interferon gamma)
- Cd44 (CD44 antigen)
- Gzmb (granzyme B)
- Il2ra (interleukin 2 receptor, alpha chain)
- Gzmk (granzyme K)
- Cd3g (CD3 antigen, gamma polypeptide)
- Sell (selectin, lymphocyte)
- Mki67 (antigen identified by monoclonal antibody Ki 67)
- Eomes (eomesodermin)
- Tbx21 (T-box 21)
- Lef1 (lymphoid enhancer binding factor 1)
- Cd4 (CD4 antigen)
- Cd3e (CD3 antigen, epsilon polypeptide)
